spastic ataxia 3
Danio rerio, Alliance of Genome Resources disease annotations

A spastic ataxia that is characterized by cerebellar ataxia, spasticity, hyperreflexia, urinary urgency and dysarthria, has material basis in homozygous or compound heterozygous complex genomic rearrangements involving the MARS2 gene on chromosome 2q33.

Identifier: DOID:0050942
Synonyms: ARSAL; autosomal recessive spastic ataxia; Autosomal Recessive Spastic Ataxia With Leukoencephalopathy; spastic ataxia 3, autosomal recessive; SPAX3
Parent terms: is a autosomal recessive disease; is a spastic ataxia; is a hereditary spastic paraplegia; is a Leukoencephalopathies
Evidence codes: IEA electronic annotation

Associated genes (1):
- mars2 (methionyl-tRNA synthetase 2, mitochondrial): implicated via orthology, IEA based on MARS2 (Hsa)
